Organism: Homo sapiens
Source: Enrichr library Rummagene transcription factors
Set type: gene sets mined from supplementary tables of open-access papers
Resource: https://rummagene.com/

Genes (1080):
AAK1, ABCA7, ABCC1, ABCC10, ABCG1, ABHD1, ABHD16A, ABI1, ABLIM1, ABR, ABTB1, ACADSB, ACAP1, ACAP2, ACBD4, ACOX3, ACP3, ACRBP, ACSS1, ADAMTS10, ADAMTS6, ADAR, ADCK2, ADCK5, ADCY7,
ADD3, ADRB2, AFF4, AGAP2, AGTRAP, AMBRA1, ANKHD1, ANKHD1-EIF4EBP3, ANKRD12, ANKRD13D, ANKRD23, ANKRD44, ANKS3, ANKZF1, ANTXR2, AOC2, AP3M2, AP5B1, AP5M1, AP5Z1, APBB1IP, APBB3, APC, APOBR, APPL2,
AQP3, ARAP1, ARAP2, ARAP3, AREL1, ARFGAP1, ARFRP1, ARHGAP12, ARHGAP15, ARHGAP25, ARHGAP27, ARHGAP30, ARHGAP4, ARHGAP45, ARHGAP9, ARHGEF18, ARHGEF2, ARHGEF3, ARHGEF4, ARID1A, ARID1B, ARID3B, ARID4A, ARID5A, ARID5B,
ARL13B, ARL15, ARL4C, ARSA, ASB13, ASB7, ASH1L, ASXL2, ATF3, ATF7, ATF7IP, ATG12, ATG2A, ATOSA, ATOSB, ATP10D, ATP11B, ATP5MG, ATP5MGL, ATP6AP1, ATRN, ATXN7, AUH, AXIN2, B3GNT2,
B4GALNT1, B4GALT1, BACH1, BANP, BAZ2B, BCAS3, BCL11B, BCL2, BCL2L11, BCL6, BICRA, BIN1, BIN2, BIRC6, BLOC1S1, BMAL1, BNIP3L, BORCS5, BRD1, BRF1, BRWD1, BSDC1, BST2, BTBD7, BTG1,
BTG2, C1GALT1, C1QA, C1QB, C1QC, CACFD1, CALCOCO1, CALHM6, CAMK1D, CAMSAP2, CAMTA1, CAMTA2, CAPN9, CARD11, CBL, CBX7, CBX8, CCDC117, CCDC125, CCDC142, CCDC166, CCDC88C, CCDC93, CCNG1, CCNL1,
CCPG1, CCSAP, CD2, CD226, CD247, CD27, CD302, CD37, CD3D, CD52, CD53, CD69, CD7, CD84, CD8A, CDC14B, CDC14C, CDK13, CDKN1B, CDO1, CDS2, CDYL2, CEBPB, CEP350, CEP95,
CFLAR, CHD3, CHD6, CHKA, CHKB, CHMP1B, CHPF2, CHRNA2, CIART, CIB2, CIPC, CISH, CITED2, CKLF, CLCF1, CLCN3, CLCN7, CLEC2D, CLINT1, CLK1, CLK4, CMC1, CNN2, CNNM2, CNOT12,
CNPPD1, CPNE1, CREBBP, CREBRF, CREBZF, CRIM1, CRK, CRLF3, CSF1R, CSNK1G1, CSRNP1, CTNS, CTPS2, CTSA, CTSE, CTSO, CTSS, CTXN1, CXCL1, CXCL2, CXCL3, CYBA, CYRIA, CYTH1, CYTH4,
DCAF5, DCAF6, DCAF8, DCUN1D3, DDIT3, DDX17, DDX60, DEDD2, DENND1C, DENND4B, DENND4C, DENND6B, DGKQ, DGUOK, DHX57, DHX58, DIDO1, DIP2B, DLG1, DMXL1, DNAJA4, DNAJB4, DNAJB9, DNAJC12, DNAJC16,
DNASE1, DNASE1L1, DNM2, DNMBP, DOCK2, DOK2, DOP1A, DOP1B, DPP4, DPY19L3, DRC9, DSE, DTNB, DTX1, DTX3L, DUSP1, DUSP2, DUSP7, DYRK1B, EEIG1, EFR3A, EGFL8, EHHADH, EIF1, EIF4A2,
EIF4E3, EIF4EBP3, ELF1, ELK1, ELK4, ELMO2, ELOVL7, ENSA, EPG5, ESCO1, ESYT2, ETFBKMT, ETS1, EVA1B, EVL, EZH1, FAM117A, FAM117B, FAM120B, FAM13B, FAM168A, FAM174A, FAM193A, FAM193B, FAM219B,
FAM220A, FAM220BP, FAM222A, FAM3A, FAM53C, FBF1, FBRS, FBXL12, FBXL20, FBXL4, FBXO28, FBXO32, FBXW4, FCSK, FEM1A, FEZ2, FGD3, FGFR1OP2, FHIT, FLCN, FLI1, FLOT1, FLOT2, FLT3LG, FMO5,
FOSB, FOXD2, FOXJ2, FOXN3, FOXO4, FRAT1, FRYL, FXYD5, FYCO1, G0S2, GAB3, GABARAP, GABARAPL2, GABBR1, GADD45A, GALNT10, GALNT11, GANC, GBA2, GBP4, GBP7, GCC1, GHRL, GIGYF1, GIGYF2,
GIMAP1, GIMAP6, GIMAP7, GIMAP8, GLCCI1, GMFG, GMIP, GNPTG, GOLGB1, GOPC, GPATCH2, GPATCH2L, GPR107, GPR132, GPR146, GPR174, GPR18, GRAMD1A, GRAP, GRAPL, GRINA, GRIPAP1, GSDMD, GSE1, GTPBP2,
H2AC25, HAAO, HABP4, HAGHL, HBP1, HCST, HDAC10, HDAC7, HDGFL3, HECA, HECTD3, HELZ2, HERC2, HERC3, HEXD, HEXIM1, HID1, HINT3, HIPK1, HIVEP2, HPGD, HSD11B1, HSH2D, IBA57, IDNK,
IER2, IER5, IFFO1, IFI27, IFI27L1, IFI27L2, IFIT1, IFIT1B, IFIT2, IFIT3, IFNAR1, IKBKG, IL10RB, IL17RA, IL18BP, IL2, IL20RB, IL21R, IL27RA, IL2RG, IL7R, ING4, INPP1, INPP5K, IPCEF1,
IQCE, IQSEC1, IRF1, IRF2, IRF2BP2, IRF2BPL, IRF7, IRF9, ISG15, ISG20, ITCH, ITM2B, ITPK1, ITPKB, ITPR3, ITSN2, IZUMO4, JAK1, JAKMIP1, JMJD7-PLA2G4B, JUNB, JUND, KANSL1, KANSL1L, KAT6A,
KBTBD11, KCNJ8, KCTD2, KDM3B, KDM6B, KDM7A, KIDINS220, KIF1B, KIF21B, KIF3B, KIFC2, KIZ, KLC4, KLF2, KLF3, KLF4, KLF6, KLHL11, KLHL17, KLHL2, KLHL24, KLHL26, KLHL36, KLHL42, KLHL6,
KLHL8, KLK8, KMT2A, KMT2D, KMT5B, L3MBTL3, LACTB2, LATS2, LCMT2, LDLRAD4, LEMD2, LENEP, LENG9, LEPROT, LFNG, LGALS4, LGALS8, LIME1, LIMK2, LIMS1, LIN37, LMBR1L, LPAR6, LRCH1, LRCH3,
LRP6, LRRC61, LTB, LYSMD4, LYST, MACF1, MADD, MAF1, MAFK, MALT1, MAML1, MAN1C1, MAP1LC3A, MAP1LC3B, MAP1LC3B2, MAP3K3, MAP4K2, MAP4K3, MAPRE3, MARF1, MARK2, MARK4, MARVELD1, MASP2, MAST3,
MAU2, MBNL1, MBOAT4, MBP, MCL1, MCOLN1, MDM4, MDP1, MECP2, MED12, MED13L, MEF2A, MEF2D, MEIS3, MEIS3P1, MEIS3P2, METTL23, METTL27, MGA, MGAT4A, MIB2, MICALL1, MIDEAS, MIMS2, MINDY1,
MINDY2, MKNK1, MLLT10, MLLT6, MLYCD, MNDA, MOB3C, MON2, MORN3, MOSMO, MPND, MPPE1, MRC1, MROH1, MSANTD2, MSI2, MSMP, MTMR12, MTMR3, MX1, MX2, MXD4, MYCBP2, MYL12A, MYL12B,
MYLIP, MYO9B, N4BP2L1, NABP1, NAGA, NANOS1, NARF, NCK1, NCK2, NCLN, NCOA6, NEDD9, NEIL1, NEMP2, NEURL3, NEURL4, NFE2L2, NFIC, NFKBIA, NFKBID, NHLRC3, NIN, NIPAL1, NIPAL3, NLK,
NLRC3, NLRC5, NMB, NMNAT2, NOD1, NOTCH2, NPB, NPFF, NPRL2, NR1D2, NR2C2, NR2F6, NRBP1, NRROS, NSD1, NSD3, NSG2, NUDT18, NUMB, NXPE3, OAS2, OASL, ORAI1, ORM1, ORM2,
OS9, OSBPL11, OSBPL7, OSTF1, OSTM1, OVGP1, OXR1, P2RY10, PABIR1, PACS1, PAIP1, PALM3, PARP10, PARP14, PARP16, PARP3, PARP4, PARP6, PARP8, PBXIP1, PCMTD1, PCMTD2, PCNX1, PCNX3, PDCD4,
PDE4B, PDE4DIP, PDE7A, PDLIM5, PEAK1, PELI1, PER1, PET100, PEX11B, PEX11G, PFKFB2, PGAM2, PHETA1, PHF1, PHF20L1, PHF21A, PHF3, PHLDB3, PHYHD1, PI4KB, PIANP, PIAS1, PIAS2, PIGH, PIGV,
PIK3CD, PIK3R1, PIK3R5, PIKFYVE, PIM2, PIM3, PINK1, PIP5K1A, PITPNC1, PITPNM1, PKN1, PLA2G4B, PLCB2, PLCXD2, PLD3, PLEKHM1, PLEKHM2, PLEKHN1, PLEKHO2, PMEL, PNPLA7, PNRC1, PPARD, PPCDC, PPM1K,
PPOX, PPP1R15A, PPP1R16B, PPP1R9B, PPP2R5B, PPP2R5E, PPP3CC, PPP6R2, PRAM1, PRDM15, PRDM7, PRDM9, PRICKLE3, PRKCA, PRKCE, PRKCQ, PRMT2, PRXL2C, PSD4, PSKH1, PSME2, PTGER1, PTK2B, PTPN18, PTPRA,
PTTG1IP, PWWP2A, PXMP4, PXYLP1, PYHIN1, QPRT, RAB11FIP4, RAB33B, RAB37, RAB3D, RAB4A, RAB5B, RAB5C, RABGAP1L, RALGAPB, RAPGEF2, RAPGEF6, RARA, RARRES2, RASA2, RASA3, RASAL3, RASGRP4, RASSF5, RBL2,
RBM5, RBMS1, RCCD1, RCOR3, RFFL, RFX3, RFX5, RGL2, RGP1, RGS14, RGS2, RGS3, RHBDD1, RHEBL1, RIN3, RINL, RLN3, RNASEK, RNASEL, RNF111, RNF123, RNF13, RNF14, RNF144A, RNF166,
RNF169, RNF31, RPRD2, RPS27, RPS6KA1, RRAD, RRAS, RSRP1, RTN4RL1, RTP4, RUNDC3B, RUSC1, RXRB, S1PR4, SAG, SAMD9L, SAP25, SAT1, SAYSD1, SBF1, SCAI, SCAPER, SCARB2, SDCCAG8, SECISBP2L,
SELENON, SELENOO, SELPLG, SEMA4A, SEMA4F, SENP7, SERF2, SERINC4, SERINC5, SERPINI1, SERTAD2, SESN3, SFI1, SFN, SFT2D2, SFXN3, SGK1, SGMS1, SGSH, SH2B1, SH2B3, SH2D3C, SH3KBP1, SIDT1, SIKE1,
SIPA1L3, SIRPA, SIT1, SKI, SLC12A9, SLC25A45, SLC26A11, SLC27A6, SLC28A2, SLC2A9, SLC35A5, SLC35D2, SLC35D4, SLC35F6, SLC36A1, SLC37A1, SLC37A3, SLC38A9, SLC41A1, SLC45A4, SLC46A3, SLC50A1, SLC8B1, SLC9A8, SMAD4,
SMAD7, SMAP2, SMARCA2, SMCR8, SMG1, SMIM14, SMIM19, SMPD1, SMPDL3A, SMURF2, SNAPC4, SNTB1, SNX33, SOCS1, SORL1, SP100, SP110, SP4, SPATA1, SPATA13, SPICE1, SRGN, SSH2, STAT2, STAT6,
STIM1, STK10, STK17B, STK25, STK38, STX16, STX1A, STX4, SUN2, SUSD2, SYNE1, SYNJ2BP, SYTL1, TAF7, TAGAP, TAGLN, TAOK2, TAOK3, TAPBPL, TASOR, TBC1D1, TBC1D10C, TBC1D14, TBC1D17, TBC1D20,
TBC1D22B, TBC1D8B, TBC1D9B, TBX6, TCAIM, TCN2, TCP11L2, TEC, TEF, TEN1, TENT5A, TESC, TESK1, TESPA1, TGFBI, TGFBR1, TGIF2, TGM2, TGOLN2, THAP3, THEMIS, THTPA, THY1, TIPARP, TIPE1,
TIPE2, TLE1, TLR6, TM6SF1, TMC6, TMC8, TMCC1, TMEM127, TMEM167B, TMEM38B, TMEM50A, TMEM63A, TMEM63B, TMEM64, TMEM71, TMEM9B, TMOD4, TMX3, TNFAIP3, TNFRSF18, TNFRSF25, TNFSF10, TNK2, TNNT3, TNRC18,
TNRC6B, TNRC6C, TOB1, TOB2, TOR4A, TPP1, TPRA1, TPRG1L, TPST2, TRAF3IP3, TRAF5, TRIM11, TRIM14, TRIM21, TRIM26, TRIM3, TRIM33, TRIM62, TRIM65, TRIP6, TRPM4, TSLIG3C, TSPAN5, TSPO, TSPYL1,
TSPYL2, TSPYL4, TSPYL6, TTBK2, TTC17, TTC38, TTF1, TTYH3, TUBB6, TUG1, TUT7, UBA7, UBALD1, UBASH3B, UBC, UBE2D1, UBE2W, UBXN11, UBXN6, UCKL1, UCP2, UGCG, ULK2, ULK3, USE1,
USP12, USP18, USP2, USP20, USP32, USP35, USP41P, USP6, UST, UTRN, UVSSA, VAMP1, VAV3, VCAM1, VEZF1, VGLL4, VOPP1, VPS26C, VPS37B, VRK3, WBP1, WBP1L, WDR13, WDR20, WDR45,
WDR81, WDTC1, WHAMM, WLS, XAF1, XPA, YJU2B, YPEL3, YPEL5, ZBP1, ZBTB2, ZBTB21, ZBTB24, ZBTB33, ZBTB40, ZBTB9, ZC3H6, ZC3HAV1, ZCCHC7, ZDHHC15, ZDHHC17, ZDHHC20, ZDHHC23, ZDHHC24, ZER1,
ZFAND3, ZFHX2, ZFP36, ZFP36L1, ZFP36L2, ZFTRAF1, ZFYVE1, ZFYVE27, ZGPAT, ZKSCAN3, ZKSCAN4, ZKSCAN7, ZKSCAN8, ZMYM2, ZMYM6, ZNF148, ZNF276, ZNF292, ZNF394, ZNF638, ZNF852, ZNFX1, ZNRF2, ZNRF3, ZSCAN18,
ZSCAN20, ZSCAN26, ZSCAN29, ZSWIM6, ZSWIM8

Gene list: PMC9362915-pone.0272017.s003.xlsx-Day5 -0 7 Top-BBX BBX
Study: PMC9362915
